Set: MP_ABNORMAL_SKIN_TENSILE_STRENGTH
Species: Mus musculus
Database: MSigDB 2026.2.Mm, Mammalian Phenotype Ontology
Description: change from the normal maximum tension the skin can withstand without tearing
Exact source: MP:0005275

Members (31):
- Adamts2 (ADAM metallopeptidase with thrombospondin type 1 motif 2)
- Aspn (asporin)
- Atp7a (ATPase, copper transporting, alpha polypeptide)
- Chst14 (carbohydrate sulfotransferase 14)
- Col14a1 (collagen, type XIV, alpha 1)
- Col17a1 (collagen, type XVII, alpha 1)
- Col1a1 (collagen, type I, alpha 1)
- Col5a1 (collagen, type V, alpha 1)
- Col5a2 (collagen, type V, alpha 2)
- Dcn (decorin)
- Dpt (dermatopontin)
- Dse (dermatan sulfate epimerase)
- Dsg4 (desmoglein 4)
- Fbn1 (fibrillin 1)
- Jup (junction plakoglobin)
- Krt10 (keratin 10)
- Lamc2 (laminin, gamma 2)
- Loricrin (loricrin cornified envelope precursor protein)
- Lox (lysyl oxidase)
- Lum (lumican)
- Mia3 (MIA SH3 domain ER export factor 3)
- Ogn (osteoglycin)
- P3h3 (prolyl 3-hydroxylase 3)
- P3h4 (prolyl 3-hydroxylase family member 4 (non-enzymatic))
- Pkp1 (plakophilin 1)
- Ppib (peptidylprolyl isomerase B)
- Scd1 (stearoyl-Coenzyme A desaturase 1)
- Spink5 (serine peptidase inhibitor, Kazal type 5)
- Thbs2 (thrombospondin 2)
- Tnxb (tenascin XB)
- Tuft1 (tuftelin 1)
